# PMC2627788__F5

Organism: Homo sapiens
Source: Harmonizome dataset PFOCR Pathway Figure Associations 2023
Set type: pathway

Wnt/Beta-catenin signaling pathway in leukemia (Pathway Figure Optical Character Recognition, )

Genes (7):
LRP6, GSK3B, LRP5, BCL9, WIF1, APC, SALL4

Study: PMC2627788
Link: https://pfocr.wikipathways.org/figures/PMC2627788__F5.html
